# regulation of mitochondrial membrane permeability

Organism: Sus scrofa
Source: Gene Ontology annotations
Aspect: biological process
Evidence codes: IBA biological aspect of ancestor; IEA electronic annotation

Any process that modulates the frequency, rate or extent of the passage or uptake of molecules by the mitochondrial membrane.

Genes annotated directly (4):
- SLC25A4 (solute carrier family 25 member 4): involved in, IBA; IEA
- SLC25A31 (solute carrier family 25 member 31): involved in, IBA; IEA
- SLC25A6 (solute carrier family 25 member 6): involved in, IBA
- SLC25A5 (solute carrier family 25 member 5): involved in, IBA; IEA

Genes annotated directly: involved in, IEA (5):
BAD, BNIP3, KDSR, PPIF, SPG7

Further genes annotated to more specific terms (16):
CKMT1A, LRRK2, SLC35F6, HIP1R, TMEM102, BLOC1S2, ATF2, BOK, TMEM14A, MPV17L, VDAC2, ALKBH7, RHOT2, GSK3A, STPG1, MUL1

Identifier: GO:0046902
Synonyms: regulation of transport across mitochondrial membrane
Parent terms: is a regulation of membrane permeability
Child terms with annotated genes: positive regulation of mitochondrial membrane permeability (11); negative regulation of mitochondrial membrane permeability (6); regulation of mitochondrial outer membrane permeabilization involved in apoptotic signaling pathway (11); regulation of mitochondrial membrane permeability involved in apoptotic process (6); regulation of mitochondrial membrane permeability involved in programmed necrotic cell death (2)
